# Progenitor cell, Hippocampus

Organism: Homo sapiens
Source: CellMarker 2.0
Tissue: Hippocampus
Condition: normal

Marker genes (4):
- ASCL1 (achaete-scute family bHLH transcription factor 1): experiment (PMID 31942070)
- SOX2 (SRY-box transcription factor 2): experiment (PMID 31942070)
- ΕΟΜE: experiment (PMID 31942070)
- EMX2 (empty spiracles homeobox 2): experiment (PMID 31942070)

Cell Ontology: CL:0011026
Papers: Decoding the development of the human hippocampus. Nature 2020 (PMID 31942070)
